# cohesin loader activity

Organism: Candida dubliniensis CD36
Source: Gene Ontology annotations
Aspect: molecular function
Evidence codes: IEA electronic annotation

Facilitating a conformational change to load a cohesin complex around sister chromatids.

Genes annotated directly (1):
- CD36_46680 (cohesin-loading factor complex subunit): enables, IEA

Identifier: GO:0061775
Synonyms: cohesin loading activity
Parent terms: is a catalytic activity, acting on DNA
